Organism: Gallus gallus
Source: Gene Ontology annotations
Aspect: biological process
Evidence codes: IEA electronic annotation

Genes annotated directly (1):
- TCF12 (transcription factor 12): involved in, IEA

Further genes annotated to more specific terms (2):
CRHBP, GNRHR

GO term: response to gonadotropin-releasing hormone
Any process that results in a change in state or activity of a cell or an organism (in terms of movement, secretion, enzyme production, gene expression, etc.) as a result of a gonadotropin-releasing hormone stimulus. Gonadotropin-releasing hormone (GnRH) is a peptide hormone responsible for the release of follicle-stimulating hormone (FSH) and luteinizing hormone (LH) from the anterior pituitary. GnRH is synthesized and released by the hypothalamus.
Identifier: GO:0097210
Synonyms: response to GnRH
Parent terms: is a response to peptide hormone
Child terms with annotated genes: cellular response to gonadotropin-releasing hormone (2)
